Paraneoplastic Neurologic Disorders
Homo sapiens, Enrichr library Rare Diseases GeneRIF ARCHS4 Predictions

Set type: genes associated with a disease
Resource: https://www.ncbi.nlm.nih.gov/gene/about-generif

Genes (200):
NCDN SLC24A2 ARHGAP26 ASPNAT LGI3 SLC6A1 NSG2 EVL B3GAT1 NDFIP1 TLE5 KIF5A NCAM1 CRTC1 NPTX1 APBB1 KCNJ9 NCS1 CADM3 SLC1A2 CALM3 CPLX2 CELF3 SNAP91 SYN1
DOCK3 DLG2 GABRD PACSIN1 PRKAR1B GPRC5B CADM2 FAM131B BRSK1 SYNPR GABBR1 KCNQ2 SYT1 MAPK8IP2 PPP2R2C SLC22A17 TMOD2 MAP1A CAMKK2 SEPTIN3 ITPK1 CEND1 FAIM2 SLC12A5 SPOCK2
GNAO1 DIRAS2 MAP1LC3A MAPK8IP3 GABBR2 GDI1 ADAM11 NFASC PDZD4 CAMK2B CAMK1D PRKCG SV2A ARL8A LYNX1 PCP2 KLC1 PPP2R5B GRIN2A DNM3 TRAF1 ABCA2 RTN1 MAPT ATP1B2
TMEM151B ABR WBP2 LMTK1 IDS PPP1R16B MGAT3 CDK5R1 ADAM22 SLC6A17 TMEM59L SNN KIF3C PCP4 HCN2 RALGDS SYNGR1 SNCB KIAA0513 VSNL1 C11orf87 DNAJC6 PSD SPTBN4 DNAJB2
DLGAP1 PEX5L OLFM1 STMN3 RIMS3 RUNDC3A ATP2B2 SNPH HTR5A RASGRF1 CA8 PSD2 ENO2 KCNC1 TPPP SV2B MTURN KCNC3 STX1B STXBP1 GABRA1 PTK2B SNAP25 HCN1 GNG13
HPCAL4 ATP6V0A1 DGKZ DAGLA SYT11 YWHAH CLIP2 SRCIN1 CAMK2A IQSEC3 SCN2A PHYHIP DLG4 PLEKHO1 NDRG2 SCN2B RAB3A PPP1R9B GAS7 RAB6B KCNIP4 GRIN1 DNER DNM1 CLSTN3
TUBB4A NRXN2 SCAMP5 PAQR6 ATP1A3 PNMA8B SYN2 AGAP2 CLIP3 SYP HAPLN4 BSN TOLLIP GABRG2 CBX7 RPH3A PLPPR4 LMTK3 SULT4A1 PTPN5 KIF1A CA11 FBXL16 NDRG4 ALDOC
NAPB CHN1 KCNAB2 MAPRE3 ITPR1 SEPTIN4 APBA2 SLC17A7 CALM1 THRA IQSEC1 SIRPA TMEM130 CAMK4 APLP1 ATP2B3 KCNT1 CPLX1 RP5-1187M17.10 PVALB VAMP2 PRRT2 ANK2 SLC8A2 MAPK8IP1
